Fc-epsilon receptor I signaling in mast cells
Rattus norvegicus, NCI-Nature Pathway Interaction Database, Enrichment Map gene sets

Note: members projected from human orthologs

Genes (58):
- Fcer1a (Fc epsilon receptor Ia)
- Plpp1 (phospholipid phosphatase 1)
- Mapk8 (mitogen-activated protein kinase 8)
- Ms4a2 (membrane spanning 4-domains A2)
- Fyn (FYN proto-oncogene, Src family tyrosine kinase)
- Inpp5d (inositol polyphosphate-5-phosphatase D)
- S1pr1 (sphingosine-1-phosphate receptor 1)
- Pla2g4a (phospholipase A2 group 4A)
- Sphk1 (sphingosine kinase 1)
- Fcgr2b (Fc gamma receptor 2B)
- Klrg1 (killer cell lectin like receptor G1)
- Rasa1 (RAS p21 protein activator 1)
- Pak2 (p21 (RAC1) activated kinase 2)
- Cblb (Cbl proto-oncogene B)
- Syk (spleen associated tyrosine kinase)
- Lat (linker for activation of T cells)
- Fos (Fos proto-oncogene, AP-1 transcription factor subunit)
- Ikbkg (inhibitor of nuclear factor kappa B kinase regulatory subunit gamma)
- Cbl (Cbl proto-oncogene)
- Ikbkb (inhibitor of nuclear factor kappa B kinase subunit beta)
- Itk (IL2-inducible T-cell kinase)
- Jun (Jun proto-oncogene, AP-1 transcription factor subunit)
- Sos1 (SOS Ras/Rac guanine nucleotide exchange factor 1)
- Nfkb1 (nuclear factor kappa B subunit 1)
- Plcg1 (phospholipase C, gamma 1)
- Mapk3 (mitogen activated protein kinase 3)
- Gab2 (GRB2-associated binding protein 2)
- Ptpn11 (protein tyrosine phosphatase, non-receptor type 11)
- Lat2 (linker for activation of T cells family, member 2)
- Pld2 (phospholipase D2)
- Ptpn13 (protein tyrosine phosphatase, non-receptor type 13)
- Pla2g1b (phospholipase A2 group IB)
- Map2k2 (mitogen activated protein kinase kinase 2)
- Vav1 (vav guanine nucleotide exchange factor 1)
- Pxn (paxillin)
- Wipf1 (WAS/WASL interacting protein family, member 1)
- Lyn (LYN proto-oncogene, Src family tyrosine kinase)
- Ptk2 (protein tyrosine kinase 2)
- Shc1 (SHC adaptor protein 1)
- Lcp2 (lymphocyte cytosolic protein 2)
- Akt1 (AKT serine/threonine kinase 1)
- Map2k4 (mitogen activated protein kinase kinase 4)
- Grb2 (growth factor receptor bound protein 2)
- Map2k7 (mitogen activated protein kinase kinase 7)
- Map3k1 (mitogen-activated protein kinase kinase kinase 1)
- Fer (FER tyrosine kinase)
- Raf1 (Raf-1 proto-oncogene, serine/threonine kinase)
- Prkcb (protein kinase C, beta)
- Hcls1 (hematopoietic cell specific Lyn substrate 1)
- Pik3r1 (phosphoinositide-3-kinase regulatory subunit 1)
- Map2k1 (mitogen activated protein kinase kinase 1)
- Btk (Bruton tyrosine kinase)
- Hras (HRas proto-oncogene, GTPase)
- Mapk1 (mitogen activated protein kinase 1)
- Chuk (component of inhibitor of nuclear factor kappa B kinase complex)
- Dusp1 (dual specificity phosphatase 1)
- Dok1 (docking protein 1)
- Rela (RELA proto-oncogene, NF-kB subunit)
